nuclear ubiquitin ligase complex (GO:0000152)
Caenorhabditis elegans, WormEnrichr library GO Cellular Component GeneRIF

Set type: genes linked to the term through PubMed papers that mention both

Genes (13):
lrr-1, fcd-2, cul-3, kel-8, cul-2, ddb-1, cdc-25.2, xrep-4, cul-4, wdr-23, rpy-1, skn-1, rpn-10
